Organism: Danio rerio
Source: Gene Ontology annotations
Aspect: cellular component
Evidence codes: IBA biological aspect of ancestor; IEA electronic annotation; ISS sequence or structural similarity

Genes annotated directly (2):
- ppp1r3b: part of, IEA; IBA
- shoc2 (SHOC2 leucine rich repeat scaffold protein): part of, ISS

Genes annotated directly: part of, IBA (6):
ppp1r3c2a ppp1r3ca ppp1r3cb ppp1r3da ppp1r3db ppp1r3g

Further genes annotated to more specific terms (2):
ppp1r12a wdr82

GO term: protein phosphatase type 1 complex
A protein complex that possesses magnesium-dependent protein serine/threonine phosphatase (AMD phosphatase) activity, and consists of a catalytic subunit and one or more regulatory subunits that dictates the phosphatase's substrate specificity, function, and activity.
Identifier: GO:0000164
Parent terms: is a protein serine/threonine phosphatase complex; part of cytoplasm
Child terms with annotated genes: PTW/PP1 phosphatase complex (2)
